Gene set: Irregular menstrual bleeding
Species: Homo sapiens
Database: Enrichr library PheWeb 2019
Set type: genes mapped to variants associated with a trait
Resource: http://pheweb.sph.umich.edu/

Genes (17):
- CALD1 (caldesmon 1)
- CCDC160 (coiled-coil domain containing 160)
- CNTN1 (contactin 1)
- CP (ceruloplasmin)
- KCTD16 (potassium channel tetramerization domain containing 16)
- KLF13 (KLF transcription factor 13)
- MET (MET proto-oncogene, receptor tyrosine kinase)
- MRPS9 (mitochondrial ribosomal protein S9)
- PAPPA2 (pappalysin 2)
- PSD3 (pleckstrin and Sec7 domain containing 3)
- RBMS3 (RNA binding motif single stranded interacting protein 3)
- RP11-527L4.2
- SORCS2 (sortilin related VPS10 domain containing receptor 2)
- TIAM2 (TIAM Rac1 associated GEF 2)
- YTHDF3 (YTH N6-methyladenosine RNA binding protein F3)
- ZC3H13 (zinc finger CCCH-type containing 13)
- ZFR (zinc finger RNA binding protein)
